intermembrane lipid transfer
Mus musculus, Gene Ontology annotations

The transport of lipids between membranes in which a lipid molecule is transported through an aqueous phase from the outer leaflet of a donor membrane to the outer leaflet of an acceptor membrane. This process does not require metabolic energy and can be either spontaneous or mediated by lipid transfer proteins (LTPs).

Identifier: GO:0120009
Parent terms: is a lipid transport; is a membrane organization
Child terms with annotated genes: intermembrane phospholipid transfer (8); intermembrane sphingolipid transfer (1)
Aspect: biological process
Evidence codes: IBA biological aspect of ancestor; IDA direct assay; IEA electronic annotation; ISO sequence orthology; ISS sequence or structural similarity

Genes annotated directly (10):
- Bltp1 (bridge-like lipid transfer protein family member 1): involved in, ISS
- Gltpd2 (glycolipid transfer protein domain containing 2): involved in, IEA; IBA
- Bltp3b (bridge-like lipid transfer protein family member 3B): involved in, ISS; IEA; ISO
- Plekha8 (pleckstrin homology domain containing A8): involved in, IEA; IBA
- Gltp (glycolipid transfer protein): involved in, IEA; ISS (has input glycolipid); ISS; IBA; 1 more
- Vps13c (vacuolar protein sorting 13C): involved in, IBA
- Ttpa (tocopherol (alpha) transfer protein): involved in, IDA PMID:23599266
- Cptp (ceramide-1-phosphate transfer protein): involved in, IEA; IBA
- Vps13a (vacuolar protein sorting 13A): involved in, IBA
- Esyt1 (extended synaptotagmin-like protein 1): involved in, ISS; IEA; ISO

Genes annotated directly: involved in, IEA (29):
Scp2, Osbpl10, Pitpnc1, Atg2b, Pitpnm3, Osbpl2, Plekhj1, Plekha3, Cidea, Atg2a, Cidec, Pltp, Pheta1, Pitpna, Pdzd8, Pheta2, Pitpnm1, Osbp, Cideb, Tnfaip8l3, Osbpl7, Osbpl3, Pitpnm2, Osbpl11, Osbpl9,
Pitpnb, C2cd2l, Fabp1, Mttp

Further genes annotated to more specific terms (9):
Cert1, Nme4, Osbpl5, Osbpl6, Osbpl8, Prelid3b, Stard7, Triap1, Vat1
